# NFE2L1 (NFE2 like bZIP transcription factor 1)

Organism: Homo sapiens
Source: DoRothEA
Confidence scale: A (highest, curated) to E (lowest, predicted from motifs or co-expression)

Confidence C, positive mode of regulation (31):
SQSTM1 KIF13A PARVA RTN4 BCAS3 FOXK1 TEAD1 AKR1C3 BMAL1 IRAG1 ANO10 GNAL UBE2H DLGAP1 ZFAT CALD1 TMEM245 CPQ TXNRD1 SETD5 POPDC3 DENND1A SETMAR PARN ADCY9
TNS1 EXOC6B SORBS1 ARHGAP6 SORT1 TBC1D5
